Kinase: FES (FES proto-oncogene, tyrosine kinase)
Organism: Homo sapiens
Source: KEA3, BioGRID 2021 library
Content: binding partners from BioGRID

Interacting proteins (31):
STAT3, HSP90AA1, HSPA4, SMURF1, KIT, ERBB4, ZNF746, PSMD13, PIK3R1, POT1, NEDD4, EGFR, TRIM28, MDFI, PDE4DIP, APP, TERF1, AR, BCR, HSH2D, DSP, MET, PTGES3, GAB1, FKBP4,
ERBB2, PPID, ZNF775, ERBB3, FKBP5, FES
